Transcriptional activation by NRF2(Homo sapiens)
Homo sapiens, Harmonizome dataset WikiPathways Pathways

Link: http://www.wikipathways.org/instance/WP3_r79527
Set type: pathway

Genes (16):
- AIMP2 (aminoacyl tRNA synthetase complex interacting multifunctional protein 2)
- CEBPB (CCAAT enhancer binding protein beta)
- EPHB2 (EPH receptor B2)
- GCLC (glutamate-cysteine ligase catalytic subunit)
- GCLM (glutamate-cysteine ligase modifier subunit)
- GSTA1 (glutathione S-transferase alpha 1)
- GSTA2 (glutathione S-transferase alpha 2)
- HMOX1 (heme oxygenase 1)
- KEAP1 (kelch like ECH associated protein 1)
- MAF (MAF bZIP transcription factor)
- MAPK8 (mitogen-activated protein kinase 8)
- NFE2L2 (NFE2 like bZIP transcription factor 2)
- NQO1 (NAD(P)H quinone dehydrogenase 1)
- PIK3CA (phosphatidylinositol-4,5-bisphosphate 3-kinase catalytic subunit alpha)
- PRKCA (protein kinase C alpha)
- SLC7A11 (solute carrier family 7 member 11)
